# Negative Regulation of Cellular Senescence (GO:2000773)

Organism: Homo sapiens
Source: Enrichr library GO Biological Process 2026
Set type: genes annotated to a Gene Ontology biological process
Resource: http://www.geneontology.org/

Genes (18):
TERT ZKSCAN3 YBX1 SIRT6 WNT1 TP63 TBX2 HMGA2 FBXO5 CDK6 TERF2 SIRT1 TWIST1 FZR1 MIF RBL1 AKT3 PTEN
